Organism: Mus musculus
Source: TransmiR v3, ChIP-seq

Level 1: binding at a predicted promoter (1):
- mmu-mir-6236

Transcription factor: Nono (non-POU-domain-containing, octamer binding protein)
